Organism: Arabidopsis thaliana
Source: AGRIS AtRegNet (part 1 of 6)

DAP-seq targets, PMID 27203113 (14736):
bZIP5, PRA1.B3, AT2G25790, AXR3, AT5G54100, AST91, AT5G33075, AT3G24730, NAI1, AT1G75620, SVP, XRCC4, AT1G32580, ARF15, PSK3, PYL4, CCR1, AT1G23910, AT3G46280, AT1G61090, AT3G56610, AT1G09390, AT1G80720, AT2G17990, AT2G12900,
AT1G49370, AT3G51135, AT5G24460, AT3G19320, NRPD1A, CYP71A23, AT5G46560, AT4G05594, UGT71B1, AT5G18245, GDI2, AT4G15700, AT3G42200, MTPA1, EDA40, AT2G40820, BBX31, HEXO2, AT1G28260, MIR823, AT5G15740, AT5G39471, AT1G50350, AT4G25790, UKL3,
SPA2, AT4G36590, AT5G25990, PTM, AT5G22170, LSH1, AT1G72530, GTE7, AT1G69030, AT1G04680, AT4G13245, ATFP8, TRE1, HINT3, AT4G08640, AT5G15140, CYP82C3, NRPA2, CCB4, AT1G73860, AT1G10682, ENP, AT5G40000, AT5G52055, AT1G35146,
AT5G65925, FTRA2, AT1G24140, AT5G59450, ABCG18, AT2G19250, AT4G26660, HA9, AT4G21705, AT2G24040, HTB9, EDA39, PDIL1-2, AT4G39780, BAG2, HB34, AT4G34950, AT3G28690, AT2G43250, AT1G54010, AT5G19590, AT1G62181, PIP2A, BLOS1, CER1,
GSA2, AT1G61760, AT3G45200, AT2G04620, BRU6, AT1G09245, AT3G51440, AT1G04790, GK-1, AT4G14370, AT1G76050, AT4G13955, EMB2813, AT1G20270, AT1G32040, RHA1, AT1G21475, AT2G14350, CML11, PAD3, AT2G06985, AT1G36406, AT5G55430, AT2G24696, AT5G17233,
AT4G12060, MGT9, AT2G02205, AT5G56975, PUM20, AT3G10460, AT4G36750, AT4G02300, AT5G60800, AT3G13560, GH9B5, AT1G07300, AT3G03410, ERD3, AT1G22480, AT2G05700, UKL4, AT2G16250, AGL97, AT1G51210, ABCB18, GDU6, GASA5, MAKR3, COPT2,
AT5G54215, AT3G18600, AT5G45880, ESP, G6PD6, AT5G04440, AT5G27730, AT2G17525, AT1G14225, AT3G28270, AT1G08870, AT1G14590, AT1G53035, SFH3, AT4G05150, SBH2, RALFL7, NAC100, AT5G61990, AT1G36940, AT4G13180, AT3G01240, XTH2, EDE1, ALS3,
SERPIN1, AT5G48590, ACS8, AT5G37442, LPLAT1, AT2G15060, AT2G25150, AT5G54560, AT2G13180, ROP2, AT1G10820, QWRF6, AT5G10340, AT5G63940, AT4G11000, MLP168, AT1G75530, AT2G24480, AT1G36030, bZIP70, MYB2, YAB3, CYP82C4, AT3G26612, DCP5-L,
AT2G29060, KUP9, CYTC-2, AT3G27210, LCR53, AT1G54640, AT5G67455, AT3G13670, AT5G24790, AT4G27597, AT5G53710, GLN1;4, AT2G34730, AT1G65985, CAT2, KUP10, AT1G17345, NCED3, SGS3, SNF7.2, scpl33, AT5G52270, AT5G52150, AT3G27900, LYK4,
TRM34, MAPKKK21, AT2G01680, AT5G37790, AT5G01120, EDR1, GSTU19, AT3G12840, AT4G25250, MLP34, AT2G21930, AT1G05950, AT4G03720, AT3G52470, AT3G42870, SAB, AT1G26911, VIM5, TRN1, AT2G44140, AT1G52860, AT2G21560, AT1G28190, SKIP2, AT3G02010,
AT3G30847, APL3, B ALPHA, AT5G14700, AT4G03540, FOLB2, CSA1, AT4G00890, AT5G28523, AT1G54020, HB32, CYP81D11, AT1G53560, AT4G06570, ARO1, HDH, AT1G17200, AT2G22940, AT3G43410, XGD1, AT5G64735, MUG4, GRF13, CWINV2, HD2B,
TPPC, AT1G07210, AT2G23672, YLMG1-1, SARK, emb1507, AT1G53210, AT4G13442, UVH3, AT2G46360, STY2, AT3G03828, AT1G78020, AT2G15740, AT3G28923, AT3G04540, AT2G17680, UNE4, AT3G47000, AT1G61100, AT2G12400, AT5G26150, ZAT7, JAZ8, AT3G43660,
AT4G20820, RD21B, AT4G06619, FYPP3, SR1, AT1G38149, AT1G60180, AT3G10910, AT1G22420, MYB81, AT5G40700, AT1G68568, EXGT-A3, EXO70H1, IQD24, TIP1;3, AT2G20390, AT1G56670, AT1G48680, AT1G31210, AT4G06635, AT2G13665, AT4G26055, RIN4, AT5G05570,
AT5G17780, AT4G26483, AT3G54760, AT1G15640, AT3G26605, AT3G43657, AT2G04260, CSLA11, AAP1, AT5G19880, AT5G38160, TTN7, PP2CG1, AT3G61560, RPSAb, AT2G27930, AT2G25312, AT4G26130, AT1G56480, CHX26, AT3G07950, LRX3, AT5G03620, AT5G44020, UMAMIT31,
AT1G44286, RCY1, AT3G16080, ESK1, SULTR2;1, AT5G20810, SFP1, AT1G21480, AT4G21360, MYB20, AGL102, AT3G21680, AT2G28730, MLP329, SRS7, PPCK2, THA1, AT1G76840, AT1G68360, CYP71B35, BEL1, AT2G26840, AT5G24050, CAD5, AT1G25520,
AT5G53588, AT1G06050, AT1G06170, BGLU21, BZIP61, RABH1c, RALFL20, EULS3, 3BETAHSD/D1, AT1G13635, AT4G39610, CPK14, NPG1, G2484-1, AT4G35030, AT3G51070, AT5G01280, AT5G39200, AT2G28460, SHV3, AT4G08780, AT2G17556, CYCB2;3, AT1G52320, AT3G15630,
ATPP2-B3, PUB13, AT3G52565, AT2G33550, AT1G20690, AT3G08530, AT3G42713, AT2G15870, MIR839, AT3G07010, AT1G52087, OASC, HCC2, MIR165b, AT3G06330, AT1G52200, MSRB4, AT2G27410, MIR849, SYP112, AT5G17847, FAF2, SCO1, AT5G02980, AT3G48940,
AT1G68490, AT4G05250, AGP9, emb2444, AT1G33080, AT5G45780, AT2G24617, BRL2, AT1G64385, AT2G33780, AT2G38152, PP2-A11, AT4G10730, LCR39, AT5G18160, AT3G30751, AT2G07470, AGL71, NAC064, AT5G01365, CYP90D1, ELP1, CSN5A, AT4G00124, AT3G54270,
AT3G43572, GRP4, AT2G17740, AT2G45220, YUC4, AT2G37050, AIB, AT3G12915, BZIP34, BRCC36A, GH9B8, AMP1, AT4G19925, AT4G12065, AT2G31440, DWA1, AT1G63720, AT4G29630, AT5G62560, AT2G44210, FLN1, AT2G03860, AT1G34230, AT3G54802, DXPS1,
AT4G37250, AT3G02910, IAA30, AT4G14622, CRF11, DAF1, AT1G61060, AT1G19835, WRKY59, ALG10, AT5G57770, ALPHA DOX2, AT3G59180, AT2G15815, CYP76C3, AT1G06990, AT3G45740, IDD4, AT4G17670, AT5G36270, AT1G50650, AT1G03660, AT5G44490, AT4G17100, TOPP1,
EMB3135, AT1G37000, APS1, AT1G54905, AT1G49610, AT2G34355, BRD4, MSRB5, AT5G25320, AT3G21910, AT5G56200, AT3G22150, AT2G31370, AT5G53490, AT4G32390, AT2G03930, P5CS1, AT5G28641, DPB2, RD21A, SDG25, EDA12, AT1G30140, AT2G25190, AT4G19910,
UGT84B2, AT2G30810, AT5G65180, AT1G35950, AT1G10180, AT3G32305, AT5G43695, AT3G02880, AT5G26730, AT1G01240, AT3G61960, WRKY72, AT4G33170, AT5G42420, LysoPL2, AT1G60160, JMT, AT1G22882, CYP96A1, HSFA1D, MYB43, HTB11, AT3G44100, AT3G23910, DJ1F,
EIF2 BETA, AT5G38930, NUDT18, CYP96A15, AT3G50850, AT1G14210, iqd17, ARR9, RCAR1, AT5G46820, PAP12, MIR396b, AT3G27680, AT3G48410, LOH2, AT4G39420, ELF5A-3, AT1G36305, AT1G71695, AT3G30840, FUT4, AT4G14251, HB4, AT3G51130, AT2G26050,
TBL41, AT1G71240, WRKY41, MIR394a, AT1G70570, SOS2, SP1L5, SYNC3, AT5G38460, ORC6, AT5G46580, CPK30, AT1G59550, ABS2, AT1G66540, AZI1, AT1G31072, AT3G42320, AT1G43840, HKL3, AT4G06652, SKOR, AT1G12170, AT1G30340, AT3G55580,
GT18, AT1G18010, AT1G52190, EC1.3, AT3G24130, MYB61, PEL3, AT3G31312, AT2G04740, AT4G04296, ABCB2, AT3G62900, AT1G63560, MYB31, AT5G24830, AT1G62060, PPOX, AT3G02290, MIR167a, SPL, AT5G49120, AT3G60770, AT5G28897, AT1G33170, AT5G47150,
MRPL11, Cand1, AT3G16060, EMB2001, CSLB02, AT5G64980, MIR867, AT4G04601, AT3G60200, AT4G11210, NAC047, AT2G26850, ZF3, AT4G10490, AT1G44140, AT2G29040, AT5G37740, AT5G28210, AT3G50250, TSD2, AT2G16586, ZIFL1, AT1G72210, IMPA-4, AT3G57210,
PUP17, AT4G04150, AT3G30510, AT5G62110, AT1G19320, AAE12, AT4G31790, FAR4, AT4G39810, AT1G65481, FBL17, AT5G46140, TOM5, AT2G19160, AT5G22860, ALDH6B2, AT4G20790, AT1G50210, SDG16, LON2, AT2G39320, NUP155, AT4G01610, AT4G06748, AT3G11380,
CLASP, AT2G28870, AT1G65485, AT2G45403, AT5G36280, DMP2, CIP4.1, AT1G32020, AT1G75880, TBL23, AMY3, AT1G28500, AT5G44220, AT5G04160, AT2G06020, AT2G15270, RPL3B, MES17, EPR1, GLTP3, AT5G35170, ARF3, RLP45, AT5G27970, AT1G10310,
AT4G36790, TAP46, BCA4, AT1G60330, AT1G09575, AT1G70770, AT4G35320, AT2G19010, AT5G07160, AT2G13430, AT3G30190, AT4G37900, AT3G49490, AT3G20650, AT3G20370, ATS, AT1G64300, AT3G49460, LCR60, AT2G31345, AT1G43720, AT3G07270, AT1G42350, AT3G22700, MIR164c,
GYRB3, EDS16, AT2G01023, NAC3, AT3G60610, MYB107, MIR157b, LCR5, LEW3, AT3G30803, AT3G23170, FLS5, ASP1, EXL2, AT1G03022, SP1L4, AT5G57150, MYB79, MTM2, GRXS17, AT3G44030, AT5G18370, LRL2, AT3G28720, RH39,
UBP15, AT5G47229, AT3G61723, HAM3, AT3G31373, AT1G14640, AT3G01961, AT1G63410, CNX1, GASA4, AT1G44542, AT1G06760, AT3G58210, AT2G11240, AT5G55550, AT2G11462, MIR2111a, AT5G52050, AT5G18500, EMB3108, AT5G01090, AT4G16400, AT5G42591, AT2G16980, AT2G05420,
AGO3, AT2G15020, AT5G09755, AT2G22942, AT1G25400, AT5G26010, LSM8, AT1G78230, AT3G05741, AT2G18690, AT5G40300, AT5G14790, AT4G17790, AT5G35470, WRKY43, AT2G22030, AT1G08750, AT3G26934, AT2G05770, AT2G30930, AT3G58510, AT4G10390, AT4G08151, AT4G09565, AT2G36090,
UBP20, AT3G16850, AT5G10130, AT2G36815, GolS10, AT2G40435, EER5, AT2G27130, AT4G39820, NRAMP3, HTA6, AT3G04350, AT3G45530, AT5G45276, AT2G28401, AT5G55560, AT1G12190, AT5G44060, AT2G06555, AT3G12910, AT2G41670, AT4G05502, PUB19, AT5G58620, AT2G28750,
AT3G32210, AT5G28535, CHR34, AT1G19170, AGO4, AT5G45510, ARI15, AT5G03510, AT2G28710, FAR8, AT5G34831, TOR, CYP86C1, AT3G42434, TAF5, AT1G34110, AT3G27350, PLPB, AT4G33080, AT3G14172, AT1G34740, WRKY7, AT3G16160, AT1G32730, AT3G59730,
G3Pp5, AT1G78500, LCL1, AT5G05120, AT1G30690, AT3G18330, UBC6, AT2G39795, PRR2, AT1G10150, AT1G68080, UPL7, GGP1, AT5G21970, AT5G66370, AT2G35590, AT5G07685, AT4G26940, AT5G54410, TIP4;1, AT4G30680, AT4G03135, emb1997, AT1G64142, AT1G68710,
AT3G22415, AT5G23110, UMAMIT46, AT3G07760, AT3G26935, AT5G40690, PAP11, AT2G46620, AT5G27230, AT2G32750, AT4G00880, SRF3, RWP1, UCH3, AT5G14030, AT4G21740, NAC070, AT2G05632, AT1G42150, AT2G04480, AT1G21560, AT3G11100, HB40, AT1G78470, AT4G08820,
AT3G17250, AT5G29613, RL3, AT5G28740, NF-YA10, AT2G06880, AGL21, AT2G06285, AT4G32440, AT1G20990, ECS1, ZIFL2, SSL3, AT3G49810, AT1G51805, CEL3, AT2G43150, ECT5, ABCC11, AT1G06440, AT1G74820, AT1G26970, GlcNAc1pUT1, SNZ, LBD15,
AT5G47480, AT5G51800, AT3G05935, LSM3A, AT2G06870, AT1G18610, AT5G26840, AT4G18930, AT4G24340, AT3G29205, AT1G62766, RWA1, OSM34, AT3G49630, ACBP4, OLEO4, LAC7, RAP2.10, AT3G01160, UMAMIT13, AT1G78850, AT5G27902, AT3G42690, AT1G28307, AT2G23300,
AT3G04500, AT3G26770, AT4G04340, AT2G15000, AT4G35270, TBL33, AT4G10220, AT2G28540, AT5G06560, AT1G34520, PDIL1-3, AT5G24593, AT1G31660, AT1G75090, IBH1, AT3G28170, AT1G16635, LSH10, PDC3, AT4G09070, AT1G05310, AT2G43470, MYB59, AT2G18890, VIN3,
AT4G26380, UMAMIT11, AT5G43150, PME3, EBS, AT1G50290, NSH3, AT4G04145, AT5G49260, CYP89A2, KCS1, AT1G36440, AT2G26920, AT4G18690, AT5G33432, AT5G59000, OZF1, AT5G56050, MYB25, AT3G45550, BGAL3, AT4G38200, ATL63, AT1G49700, AT4G28085,
AT5G54240, RKD4, AGL20, AT2G47820, AT5G17350, AT5G12880, AT1G06980, MYB63, AT5G61400, AT2G33190, PIP5K1, AT3G48540, AT3G44380, AT3G47980, RGE1, AT4G36960, AT4G19360, HEMG2, AT5G27280, GH9B18, AT3G43670, AT1G13610, AT1G63055, AT3G56280, AT5G66790,
DOF4.7, AT1G48625, AT3G46840, AT1G32720, AT2G24810, P1R3, AT2G06400, ATRX, AT2G44581, AT3G05500, ROPGEF8, TBL37, AT5G53780, AT5G57820, RALFL19, AT1G78865, NTMC2T6.1, AT2G04460, GA20OX1, AT1G36936, ABCB7, MYB28, AT3G29792, AT2G12460, CA1,
AT5G53070, AT5G37040, AT1G55045, RHB1A, AT1G15620, MYB51, AT2G42190, AT5G62650, AT5G05640, AT1G69980, AT5G52750, AT3G58140, PAR1, QS, CSLD6, AT3G10770, MSRB9, PSAK, AT4G11750, AT2G19530, AT2G27228, FRI, EDS1, AT5G59790, AT2G30120,
AT5G06050, AT1G63600, AT2G44410, AT1G27213, MYB66, ATL9, AT5G14840, AT1G36300, AT5G40600, HA3, TSB1, CHX25, AT1G29160, STZ, CML38, MYB74, AT1G23150, BEE3, AT2G36940, AT2G28780, AXL, KUP11, FBH2, AT5G28927, ASG3,
AT5G27750, AT5G27505, PDIL1-6, AT5G38210, AT2G28990, AT3G52440, AT1G33260, AT1G66235, AT1G69790, SOB3, FU, EXPA5, bZIP75, AT5G37980, AGP31, AT4G10925, AT3G15640, AT3G26240, AT2G12905, AT3G44840, LCR18, CEV1, AT2G14910, AT1G60910, AT2G46490,
MIR167d, AT1G71970, AT1G51970, AT1G44160, AT1G59800, AT3G23270, TDT, AT3G23020, AT1G79170, PAP19, AT1G10440, bZIP1, AT4G14746, SIM, RLP2, AT1G48060, AT3G18250, AT3G54240, AT2G39580, GATA14, AT1G19460, PR4, AT5G25050, AT1G53366, MIOX1,
AT5G64880, UPS5, AT4G08949, NRP2, LBD14, GOS12, AT1G69160, AT2G32970, AT5G37380, TL29, AT2G10030, AT5G37080, HCF153, AT1G62970, AT1G14686, AT4G30072, AT5G47730, AT5G35073, AT2G03700, SLD1, AGD6, MES16, AT3G17050, AT4G16750, AT5G35510,
AT4G00315, MLO7, LCR14, AT4G02690, AT5G37145, AT3G16280, CEL5, CRK13, AT2G18420, TFL2, AT5G67340, AT3G44718, AT5G48740, AT1G79160, AT1G34250, AT5G28675, AT5G50115, AT5G03640, BRM, AT1G22330, AT1G56680, BBX30, AT5G43540, ALA1, GA20OX3,
AT5G50040, AT5G05113, PAL1, TBL8, DRD1, AT1G44050, AT1G26916, SIP1A, VSP2, AT3G05410, AT3G28850, AT1G40078, FUS9, EHD2, AT4G10507, BSK2, AT4G19950, AT1G72430, AT1G34240, NADK3, AT3G50651, AT5G46840, AT2G18590, AT5G62280, AT3G03700,
AT1G61180, LAC2, AT4G39361, AT2G21465, AT2G47660, AT5G56310, AT2G46495, AT2G12408, AT4G36180, SCRL1, AT1G58280, AT1G36580, MYB55, AT1G63820, ERF15, CDPK2, NRPC1, AT2G31420, ANAC087, AT3G62070, AT2G24440, AT4G13600, AGL17, PGSIP5, AT1G75420,
BGLU31, AT5G56160, AT4G09930, AT1G33460, AT1G13195, NRT1.6, AT4G30470, AT3G30708, AT5G60000, WPP1, AT3G58165, HB-2, AT3G43120, AT1G75510, RCAR3, ENODL16, AT3G13900, HB20, SUVH1, AT3G51636, JMJ18, GATL3, AT4G25070, CCR4, AT5G06278,
CYCA2;1, YUC8, AT3G53830, AT2G10930, AT3G43444, AT2G22821, AT3G60320, AT2G02190, AT1G61590, CRY1, ARPN, CBL2, AT1G29650, AT4G11945, AT5G51105, bZIP42, AT4G19410, AT1G42530, AT3G49000, AT3G33009, AT5G57300, AT1G59930, AT5G59662, CLO4, BRL1,
HCF136, AT3G27283, TCP2, AT5G06970, AT4G05510, AT3G24790, AT3G23930, FAD6, WRKY12, AT5G35945, AT2G44240, AT4G12890, AT1G26270, AT2G45460, CYP71B19, AT5G48270, AT1G21090, AT4G38640, OXP1, EMB1444, GER3, AT3G17140, AT1G20670, AT3G46990, AT5G28720,
AT5G02950, AT3G22910, AT3G52620, LTA3, AT5G43620, AT1G78520, SADHU1-2, AT3G13403, PRXCA, AT5G02460, AT2G04510, EMB506, INT2, LURE1.2, AT1G05370, AUG6, SRP2, NIK2, AGD1, AT3G26860, AT4G39720, AT1G66870, AT5G17200, AT5G34880, MYB119,
AT5G15050, AT5G36080, AT3G53400, AT1G36730, SMT3, FdC1, CYP71A20, AT3G31422, AT4G09860, AT4G13190, LIG6, PIP2B, HERK2, AtLEA4-1, C/VIF1, AT4G13455, VAMP727, AT5G17720, AT3G04920, AT5G19970, AT5G43822, SINAT2, AT1G64583, AT1G74490, iqd21,
TOE3, AT3G60660, AT2G24880, PnsB5, ATB BETA, AT5G22160, SPP, AT1G51990, MPK14, AT3G13370, UMAMIT6, BGLU16, AT1G35980, AT1G23710, AT1G77340, AT2G39855, AT4G10815, AT1G63480, AT5G58280, AT3G19002, AT1G62480, AT5G35495, ROPGEF2, AT3G17265, AT2G06600,
VFB2, AT5G35932, EARLI1, AT5G01881, AT5G57210, AT3G61198, RKL1, AT5G37440, EMB2771, AT3G02125, ZFP3, AT4G16807, AT5G04000, AT3G30836, AT2G07240, ARAB-1, AT1G10745, AGL67, AT1G14120, AT3G28960, HA5, AT1G18770, AT5G38490, XTH28, AO1,
AT1G13840, VHA-A3, CRF5, AT3G28940, EXT13, RGL1, LSH2, AT3G13020, COI1, AT1G80180, AT2G14790, AT4G32285, AT3G62350, DAR3, AT4G40085, AT2G10260, AT4G20290, NIP5;1, AT2G45910, AT1G64618, AT4G08872, AT1G31670, AT5G21535, AT5G05320, AT2G15318,
AT1G72460, AT5G03310, ARF20, LEJ2, AT1G05562, AT5G35615, CAM3, AT5G44005, AT3G32275, CYP5, AT3G21100, FBS4, FUS6, AT2G04800, AT1G50780, AT4G10650, AT3G43358, AT5G55660, AT1G57540, AT3G20030, AT5G08570, AT3G29797, AT4G15750, AT2G25120, LOV1,
AT5G14500, AT1G58050, GSTU28, AT5G61290, AT4G18030, BT2, IDD5, TUBG1, BAM7, AT3G43910, GATA26, AT3G18280, AT2G40570, AT5G30380, AT5G19175, AT1G61200, BOP2, AT3G24465, AT2G19610, AT5G26020, HDG9, U1A, AT4G07862, NRT2.2, GRP17,
AT5G32621, AT2G20870, AT3G62907, ABCB12, PBS3, AT1G74680, WRKY23, AT3G44950, MAP70-2, AT2G33710, AT3G45710, FLA15, MIR406, ADF1, AT5G62370, SADHU5-2, AT2G01460, NTMC2T5.2, AT2G02630, AT1G47980, AT1G75590, AT1G23205, VGD1, AT2G18490, MEA,
AT3G01260, AT2G40004, STP2, PME2, AT1G69150, AT3G21770, AT2G25310, PRR1, AT5G60060, AT3G51870, AGL48, AT1G68160, AT1G35290, NMD3, RBOHD, BGAL2, AT4G03816, RVE1, AT5G24200, AT1G73630, AT2G36210, ACA8, AT3G47800, AT1G05020, AT4G03220,
HPT1, RCI2B, AT4G30400, AT5G14730, AT4G11870, AT2G37540, AT2G06760, AT3G22845, AT4G22580, AT3G49520, AT4G15060, AT1G35120, AT5G41401, CAK4, RAP, LSM6A, ETT, AT2G04230, AT4G09850, UGE5, AT2G14843, COBL7, CSLG3, AT1G17660, ABCD1,
GH3.3, AT2G04580, AT1G64920, AT4G11340, AT1G44010, AT3G50570, LUP1, NAC025, ML4, PLA2-ALPHA, AT5G34839, AT2G47340, AT5G10400, AT2G26790, AL6, AT5G65130, CYP98A3, AIG2, AT3G27480, AT5G47420, AT5G05280, AT4G28690, AT5G28497, AT5G58000, AT1G62510,
MIR858a, AT3G43251, AT1G10747, AUX1, AT3G28830, AT2G19390, AT3G17350, MIR779, MYA2, AT2G19880, RHA3B, AT3G28790, RTFL14, AT4G09731, LAC10, AT5G52760, CYP735A2, AT1G59833, PLP4, AT5G17820, AT1G14455, AT3G30843, AT2G21340, BGLU27, PME7,
HON5, UMAMIT20, AT4G11100, AT5G20370, AT5G25020, AT4G39050, AT3G43730, AT1G07280, BARS1, AT3G19680, AT1G18460, AT2G28490, AT3G46710, AT4G36510, CRK10, WCRKC2, AGP41, GRF2, AT3G07730, AT3G54570, AT4G04957, AT2G23020, LCR42, AT4G35410, MYB65,
IGMT3, AT3G61290, AT5G06990, AT5G16740, AT2G14520, AT4G18850, JAZ3, CYCD1;1, AT1G03230, AT5G05400, AT2G44798, AT1G67350, Hsp89.1, ZYP1b, AMSH3, AT5G09975, AT5G66650, AT2G04115, AT2G06380, RD19, AT1G65510, AT2G05765, AT3G29105, GAE1, AT4G04310,
AT4G35165, AT2G22425, AT3G25750, AT3G51670, AT5G67640, AT1G66330, GPAT2, AT2G27650, AT5G40720, AT4G23870, RGP1, HB24, AT2G34350, AT4G20480, AHL20, KUF1, EXPA1, AT3G44230, PGAZAT, AT1G63550, AT1G07615, SRO4, SAMC2, PS1, LEP,
SADHU5-1, AT4G25260, PUB49, IAR3, AT3G58193, AT4G26375, AT3G29170, AT2G03010, NIP4;1, AT4G06612, AT1G18871, AT5G63120, SWEET4, AT2G24550, AT3G57480, PLL4, GRH1, AT3G30875, AT2G47330, AT2G16360, AT3G59240, AT4G08145, AT3G58130, AT4G33890, AT5G53030,
AT3G50900, AT4G10880, DGR1, GH9B10, WNK2, PRA1.G2, KAN3, WRKY74, FER4, AT4G37240, AT1G50220, AT4G24480, AT2G24360, AT3G43110, AT2G06303, MTO3, ARL2, AT5G26610, AT1G80120, AT4G08360, AT2G37980, NHD1, PSF2, AT5G39895, AT2G10790,
AT3G44006, TBL16, MIR159b, CPN60A, AT5G50880, MTPB1, CSD2, AT1G54070, HAI2, AT1G76480, RPF1, AT5G28260, AT3G12450, EMB1467, SVB, AT2G42080, AT1G74780, CLE7, AT1G07920, BPA1, AT1G42430, AT4G21060, AT3G03870, PRMT4A, PGA4,
AT5G19540, AT1G61740, AT2G12500, dNK, MYBR1, DRP5A, DPBF2, AT5G18403, AT2G02620, RL5, AT4G09160, AT5G45280, AT5G06670, AT4G18440, LSU1, AT4G01530, AT1G26940, AT5G27530, AT1G24310, AT1G43930, AT1G14260, PROPEP6, AT1G52120, AT2G25482, AT3G62725,
AT5G42265, AT5G18550, AT2G07600, SPR1, CAM7, AT5G15270, AT2G45870, GRF5, AT1G30757, ABIL3, IPT2, AT2G39360, AT2G07640, AT5G26146, RAP2.9, AT4G20320, AT1G12600, MIR168a, AT1G17010, BSK11, TUB4, AT3G05170, AT1G68810, AT1G22750, AT3G29790,
XLG3, AT5G46010, MYB33, AT1G05380, MIR417, CSLA14, AT1G54985, AT5G25754, AT3G30391, AT5G05050, AT1G05250, AT2G11210, AT3G22230, ZFN2, Phox1, PPC4, HDG8, SK3, AT4G22110, RCI3, AT5G41870, NFU2, AT4G15715, ERD10, IRE1A,
AT4G28410, PIRL4, VEL2, AT1G08170, HAT22, AT3G27965, YSL4, ABCA7, AT4G10450, CDPK1, AT1G27490, AT3G23470, AT3G28695, AT2G28040, ABCG22, AT5G49530, PLDALPHA3, BGAL7, AT1G76350, AT5G23240, AT5G62350, AT5G65687, RTFL21, AT3G46110, LBD16,
CAMBP25, MYB68, YUC7, MGT10, bHLH071, LOG4, AT2G32295, AT3G01410, AT4G04750, FLDH, AT4G28290, AT3G59470, AT5G40348, AT2G44370, AT1G51802, GDPD3, AT5G43550, AT5G48710, AT3G18800, AT5G40310, AT2G25020, AT1G47485, PEX11B, AT3G42556, NRPE3B,
ARL, AT1G32680, AT3G54804, AT5G28671, AT1G09370, AT2G02670, AT5G65575, EXO70H8, AT1G42396, AT1G35560, FRD3, AGL42, PD1, AT1G64880, AT5G28050, AT1G35760, AT3G47010, AT3G59580, AT4G12990, WRR4, HA1, ARP6, AT1G65720, CYP77B1, AT2G44340,
AT1G64910, AREB3, AT4G24200, ABCG9, AT1G56120, AT3G01300, VAM3, AT1G23030, AT2G46040, AT4G39860, WIN1, AT5G40605, AT1G57690, AT5G52690, CKX4, AT2G42370, HB33, ATA1, AT5G59230, AT3G27999, AT1G63590, NAC075, AT2G07791, AT5G50410, AT3G60680,
AT3G05950, BHLH32, AT1G52600, AT1G07680, MYB57, AZG2, AT2G25670, AT1G37210, RWA4, AT2G37960, AT2G13274, AT1G28040, AT5G44562, LBD8, AT5G20736, AT3G48650, PSAE-1, AT4G12617, AT3G26890, AT1G63470, SUVH2, ARI5, AT4G08520, AT3G16940, AT3G29798,
HDT4, AT4G09190, AT5G25950, AT4G02800, AT5G33070, TCP4, GDU4, AT1G73130, AT4G36370, AT1G20360, AT3G20300, AT5G49665, AT4G31180, AT1G56400, LACS4, AT1G18060, AT3G23420, FRO1, AT4G01780, AT3G47170, AT3G03773, AT1G16860, AT2G17477, AGL99, AT4G29680,
AT5G38037, AT1G27565, AT1G35183, AT4G36170, SPT, AT5G44860, AT3G04990, AT5G23690, AT2G18980, AT1G33700, LOX2, ATBCAT-5, CYP86A2, AT5G52500, AT4G27415, TLP10, AT1G42610, AT2G35200, RPL, AT3G29037, AT2G27315, ACBP6, PIRL9, AT2G29780, AT5G57570,
AT3G51190, AT1G57760, AT3G42910, CSD3, AT2G31271, AT4G04170, AT5G37330, RRC1, LSH3, AT3G60935, AT4G18823, KCR2, AT2G20619, AT5G56220, AT3G11860, AT3G30145, AT1G70820, AT3G26870, PGI1, SHOT1, AT5G21110, WRKY66, AT5G41180, AT4G08790, AT5G54420,
AT2G25910, AT1G02681, LARP1a, MAP70-3, AT2G22426, MUR1, PLT2, AT1G59535, AT1G57620, AT5G40410, AT1G63240, PLDALPHA1, ARAD1, TAC1, AT5G32800, AT1G37037, AT4G22750, AT1G04490, NAC044, AT1G53290, GATA19, AT5G30060, AT5G06790, AT5G05330, AT1G66010,
AT4G23860, GTB1, AT3G42206, AT1G30016, ARSK1, CER4, CAM5, TPR13, AT5G41780, STM, KCS20, AT5G28040, RBP45A, MIR168b, PAP9, AT2G12650, CHAL, PHT1;3, AT5G01720, SUC6, CID11, AT5G18630, TTG2, AT5G44940, AT3G42316,
AT2G02690, AT4G10320, AT1G56300, AT4G22820, AGP7, AT5G51900, AT2G38365, AT5G09960, TBL45, AT2G43420, CPN10, XND1, BBX18, XTH9, AT3G48240, PSB28, AT1G20940, ASF1B, AT3G23040, AT3G11590, VAMP725, NRT1:2, AT3G62630, SSP, TCX2,
AT2G15830, AT1G33300, AT3G19920, AT3G50020, AT4G20730, AT2G11180, AT3G43420, AT2G06560, AT3G15900, AT1G27385, CIP1, AT5G24355, EXL3, HB17, SCL30A, AT1G35400, AT3G03510, AT2G28510, AT5G67020, SUC1, AT1G28090, PSK5, AT4G22545, IDH-IV, AT1G74150,
WOX2, AT1G65990, AT5G18150, AT1G64140, AT5G39080, AAE16, ATMAK3, AT-HSFA5, AT3G47580, AT1G12570, AT4G12090, ACR1, HEXO3, AT5G22930, PEX6, AT5G09340, AT4G09875, AT5G66800, AT3G09680, AT3G04410, AT5G01320, TGG2, AT2G07042, AT4G23590, NAC041,
AT2G40070, AT1G02305, AT5G67265, AT5G01200, AT2G24240, AT1G02470, AT2G03810, AT5G22490, URO, scpl23, AT1G52780, AT3G07350, AT2G31790, AT2G06190, FAO3, AT2G18600, BZIP27, AT2G03660, ECIP1, AT1G29179, AT4G13730, SBT3.12, TUB9, AT1G43666, BDG1,
CNGC15, AT5G19350, AT1G43997, BGAL8, CIL, AT5G46115, AT4G07425, AT1G06340, AT3G43205, GTR1, AT1G32690, AT5G26630, KMS1, AT5G40545, AT1G01250, AT1G64625, bHLH38, AT5G33253, AT1G73470, SBE2.1, AT3G52170, AT5G46720, AT2G07155, AT5G17700, LTP,
AT5G64460, SMT2, AT5MAT, GA2OX8, AT1G09195, LAC12, AT3G49200, ORP1B, VDAC3, AT4G19930, VGDH1, CRL, AT1G20240, AT1G23960, PIP1;4, AT1G43330, AT3G03550, MIRO2, SWP, AT3G43158, CYP78A7, AT5G54585, AT1G76620, AT2G04515, scpl36,
ABCB15, EXPA15, AT2G35170, AT2G40430, AT3G25182, PRE5, GSTU8, AT5G53590, AT2G16270, AT4G36970, AT1G32700, AT5G23970, AT1G24250, AT3G48550, AT3G11890, SEC61 BETA, AT1G66900, AT5G52480, AT3G11850, AT2G28660, AT1G78350, UMAMIT36, MDAR4, AT5G35555, AT1G21945,
AT5G47290, AT1G69900, KUOX1, AT2G36280, AT3G21450, AT5G06270, AT1G36927, NAPRT1, AT3G42980, EXO70H5, UMAMIT45, AT2G41060, AT2G28080, AT1G23000, RTFL12, AT1G04390, CYCD4;2, AT1G58122, AT4G05630, AT4G08094, AT1G10657, pBRP2, KU70, AT2G25530, AT5G37476,
AT4G10950, EMB2271, ALDH10A8, AT2G25970, AT1G75970, AT3G27328, AT3G22920, AT4G02180, AT4G38690, AT1G22230, XYL1, AT4G09100, RSH2, AT2G19100, AT4G12490, AT1G25275, AT2G40440, SPPL2, AT1G02260, AT5G11460, ProT3, AT5G52930, AT3G07380, AT2G19220, BGLU22,
AT5G48460, AT4G08593, UCP5, XIP1, RGF3, AT3G13437, AT1G30282, AT5G27247, AT3G28810, PAL2, COL9, ROPGEF14, AT2G13300, AT2G36571, AT4G02160, AT1G76600, AT5G27238, AT1G18700, DRNL, AT3G29300, AGL87, AT1G30320, PGM2, CSLA02, VSR2,
CKS, GPT1, AT1G06645, AT3G30839, MYB3R-5, AT5G54710, TBL14, AT5G28916, AT1G13930, ATG18G, DXR, GT2, AT2G27670, AT3G21690, MIR396a, iqd32, AT3G58180, XLG1, AT3G26490, AT3G44700, SOM, AT3G44370, GTE4, AT2G38255, AT3G57380,
AT4G24710, XTH33, BETA-TIP, CYP71B12, ROF1, AT5G48500, COP8, AT1G49560, AT3G16710, EMB2656, THO7, AT5G26620, AT5G43930, AT5G45350, HL, AT3G36659, AT1G11010, AT3G42791, AT4G07795, ACD2, AT2G05410, GLC, AT4G03310, AGL54, AT1G60400,
AT5G13260, MAP18, GLN1.3, AT5G06480, AT4G01410, MIR407, AT1G12130, FER, AT3G23180, emb2734, AT1G29550, CPK21, CYP707A2, AT5G37070, AT3G16880, D27, CYC1BAT, AT2G32360, AT3G10530, WDR5a, VDAC5, AT4G19250, NIMIN1, AT1G67250, AT1G62225,
AT5G42720, AT2G04063, AT4G19720, AT5G48110, AT3G27110, SK19, AT5G54530, WRKY67, BIA1, AT3G13240, AT3G54940, AT5G57910, WAK1, AT5G13310, AT5G34930, AT4G29750, AT2G11852, AT4G30540, AT1G43630, AT4G18590, IAA15, RP1, AT5G06730, AT5G52620, AT1G05240,
AT1G35110, AT1G59920, LRL1, MIR156e, ICL, AT5G46013, AT5G37140, ERF1, MIR832, PME61, AT2G24950, WRKY11, AT5G28288, CYCD5;1, PEPR2, UNE1, AT4G05620, AT1G49060, AT4G13680, GRIK1, GASA6, AT4G33870, AT4G07706, ICK5, AT3G30110

Transcription factor: HB23 (AT5G39760)
